mapk10
Danio rerio, FishEnrichr library GO Biological Process 2018

Set type: genes annotated to a Gene Ontology biological process

Genes (51):
- add3a (adducin 3 (gamma) a)
- aldh1a2 (aldehyde dehydrogenase 1 family, member A2)
- aldh8a1 (aldehyde dehydrogenase 8 family, member A1)
- angptl3 (angiopoietin like 3)
- bms1 (BMS1 ribosome biogenesis factor)
- cebpa (CCAAT enhancer binding protein alpha)
- celf1 (cugbp, Elav-like family member 1)
- cnr1 (cannabinoid receptor 1)
- cnr2 (cannabinoid receptor 2)
- cpn1 (carboxypeptidase N subunit 1)
- dkk1b (dickkopf WNT signaling pathway inhibitor 1b)
- eif3i (eukaryotic translation initiation factor 3, subunit I)
- epcam (epithelial cell adhesion molecule)
- fads2 (fatty acid desaturase 2)
- fgf10a (fibroblast growth factor 10a)
- fgf10b (fibroblast growth factor 10b)
- fgfr1a (fibroblast growth factor receptor 1a)
- gata4 (GATA binding protein 4)
- gata5 (GATA binding protein 5)
- gata6 (GATA binding protein 6)
- gfer (growth factor, augmenter of liver regeneration (ERV1 homolog, S. cerevisiae))
- grna (granulin a)
- hhex (hematopoietically expressed homeobox)
- hnf1ba (HNF1 homeobox Ba)
- id2a (inhibitor of DNA binding 2a)
- jag2b (jagged canonical Notch ligand 2b)
- klf6a (KLF transcription factor 6a)
- kremen1 (kringle containing transmembrane protein 1)
- lrp5 (low density lipoprotein receptor-related protein 5)
- met (MET proto-oncogene, receptor tyrosine kinase)
- mtch2 (mitochondrial carrier homolog 2)
- nol9 (nucleolar protein 9)
- nos1 (nitric oxide synthase 1 (neuronal))
- notch2 (notch receptor 2)
- notch3 (notch receptor 3)
- onecut1 (one cut homeobox 1)
- pctp (phosphatidylcholine transfer protein)
- pkd1a (polycystic kidney disease 1a)
- pklr (pyruvate kinase L/R)
- ppm1kb (protein phosphatase, Mg2+/Mn2+ dependent 1Kb)
- raraa (retinoic acid receptor, alpha a)
- rarab (retinoic acid receptor, alpha b)
- sec13 (SEC13 homolog, nuclear pore and COPII coat complex component)
- slx4 (SLX4 structure-specific endonuclease subunit homolog (S. cerevisiae))
- sox32 (SRY-box transcription factor 32)
- sox9b (SRY-box transcription factor 9b)
- supv3l1 (SUV3-like helicase)
- tnfa (tumor necrosis factor a (TNF superfamily, member 2))
- tnfb (tumor necrosis factor b (TNF superfamily, member 2))
- tomm22 (translocase of outer mitochondrial membrane 22 homolog (yeast))
- uhrf1 (ubiquitin-like with PHD and ring finger domains 1)
